Organism: Homo sapiens
Source: Probes & Drugs

Targets (12):
- FTL (ferritin light chain): biochemical pActivity 4.45
- GRM5 (glutamate metabotropic receptor 5): cellular pActivity 6.94
- MAPT (microtubule associated protein tau): biochemical pActivity 4.7
- MITF (melanocyte inducing transcription factor): cellular pActivity 5.23
- NPC1 (NPC intracellular cholesterol transporter 1): biochemical pActivity 6.5
- PHKA2 (phosphorylase kinase regulatory subunit alpha 2): biochemical pActivity 5.0
- PKM (pyruvate kinase M1/2): biochemical pActivity 4.6
- RAB9A (RAB9A, member RAS oncogene family): biochemical pActivity 7.0
- RORC (RAR related orphan receptor C): biochemical pActivity 5.18
- SMN1 (survival of motor neuron 1, telomeric): biochemical pActivity 6.15
- TP53 (tumor protein p53): biochemical pActivity 5.4
- TSHR (thyroid stimulating hormone receptor): biochemical pActivity 4.5

Compound: PD148571
